# UGCAUAU

Organism: Gallus gallus
Source: miEAA, miRBase Seed family mature

microRNAs (1):
- gga-miR-6580-3p
